# cardia cancer

Organism: Drosophila melanogaster
Source: Alliance of Genome Resources disease annotations
Evidence codes: IEA electronic annotation

A cancer located in the gastric cardia.

Associated genes (1):
- CG7560 (uncharacterized protein): implicated via orthology, IEA based on MTHFR (Hsa)

Further genes annotated to more specific terms (1):
XRCC1

Identifier: DOID:10548
Synonyms: Ca cardia - stomach; malignant neoplasm of cardia of stomach
Parent terms: is a stomach cancer
Child terms with annotated genes: gastric cardia carcinoma (1)
